Trachea_CT1_tracheal goblet cell
Homo sapiens, Harmonizome dataset HuBMAP ASCT+B Annotations

Link: http://purl.obolibrary.org/obo/CL_1000329
Set type: cell type
Association: gene-cell type associations from curated genetic association studies
Measurement: association by various assays and literature curation

Genes (12):
- AGR2 (anterior gradient 2, protein disulphide isomerase family member)
- CDH1 (cadherin 1)
- ELF3 (E74 like ETS transcription factor 3)
- EPCAM (epithelial cell adhesion molecule)
- FXYD3 (FXYD domain containing ion transport regulator 3)
- MUC5AC (mucin 5AC, oligomeric mucus/gel-forming)
- MUC5B (mucin 5B, oligomeric mucus/gel-forming)
- PCDH7 (protocadherin 7)
- SLC4A11 (solute carrier family 4 member 11)
- SPDEF (SAM pointed domain containing ETS transcription factor)
- TFF2 (trefoil factor 2)
- TSPAN1 (tetraspanin 1)
